# phosphate ion homeostasis (GO:0055062)

Organism: Homo sapiens
Source: miEAA, GO Annotations indirect mature

microRNAs (124):
hsa-miR-4447, hsa-miR-4768-3p, hsa-miR-4715-3p, hsa-miR-508-5p, hsa-miR-1236-3p, hsa-miR-766-3p, hsa-miR-3941, hsa-miR-186-3p, hsa-miR-6798-5p, hsa-miR-4804-3p, hsa-miR-7161-3p, hsa-miR-4525, hsa-miR-16-5p, hsa-miR-3619-5p, hsa-miR-497-5p, hsa-miR-6752-3p, hsa-miR-625-5p, hsa-miR-2861, hsa-miR-15b-5p, hsa-miR-4665-5p, hsa-miR-15a-5p, hsa-miR-433-5p, hsa-miR-5010-5p, hsa-miR-761, hsa-miR-4252,
hsa-miR-4433a-3p, hsa-miR-4793-5p, hsa-miR-4793-3p, hsa-miR-5698, hsa-miR-4753-3p, hsa-miR-214-3p, hsa-miR-7703, hsa-miR-4739, hsa-miR-3184-3p, hsa-miR-6799-5p, hsa-miR-4683, hsa-miR-664a-5p, hsa-miR-6502-3p, hsa-miR-3140-3p, hsa-miR-6764-3p, hsa-miR-221-5p, hsa-miR-4531, hsa-miR-92a-2-5p, hsa-miR-603, hsa-miR-518c-5p, hsa-miR-4738-3p, hsa-miR-335-5p, hsa-miR-6510-5p, hsa-miR-1275, hsa-miR-4434,
hsa-miR-26b-5p, hsa-miR-3156-5p, hsa-miR-491-5p, hsa-miR-4330, hsa-miR-424-5p, hsa-miR-3679-3p, hsa-miR-103a-3p, hsa-miR-654-5p, hsa-miR-765, hsa-miR-6809-3p, hsa-miR-4786-5p, hsa-miR-6840-5p, hsa-miR-4794, hsa-miR-7978, hsa-miR-3064-3p, hsa-miR-329-3p, hsa-miR-4716-3p, hsa-miR-548az-5p, hsa-miR-4261, hsa-miR-491-3p, hsa-miR-6838-5p, hsa-miR-548n, hsa-miR-3938, hsa-miR-541-3p, hsa-miR-7106-5p,
hsa-miR-362-3p, hsa-miR-6716-3p, hsa-miR-4768-5p, hsa-miR-6870-5p, hsa-miR-7111-5p, hsa-miR-6825-5p, hsa-miR-670-5p, hsa-miR-4472, hsa-miR-6722-3p, hsa-miR-5703, hsa-miR-6796-5p, hsa-miR-6824-3p, hsa-miR-4299, hsa-miR-6720-5p, hsa-miR-1909-3p, hsa-miR-330-5p, hsa-miR-150-5p, hsa-miR-1207-3p, hsa-miR-326, hsa-miR-8073, hsa-miR-6081, hsa-miR-6515-3p, hsa-miR-3191-5p, hsa-miR-4456, hsa-miR-4516,
hsa-miR-3151-5p, hsa-miR-6888-5p, hsa-miR-136-5p, hsa-miR-6512-3p, hsa-miR-6769b-5p, hsa-miR-6165, hsa-miR-548t-5p, hsa-miR-4723-5p, hsa-miR-100-5p, hsa-miR-6742-5p, hsa-miR-8485, hsa-miR-548q, hsa-miR-6833-3p, hsa-miR-4773, hsa-miR-942-5p, hsa-miR-4720-3p, hsa-miR-195-5p, hsa-miR-6794-5p, hsa-miR-6807-5p, hsa-miR-203a-5p, hsa-miR-3160-5p, hsa-miR-6769a-5p, hsa-miR-3974, hsa-miR-6849-3p
